Organism: Homo sapiens
Source: TFLink, small- and large-scale evidence

Targets (1938):
BRD7, ALK, SECISBP2L, ZNF625, LOXHD1, TPST2, BAK1, HNRNPL, TAF4, TARS3, ZEB2, MLF2, ICMT, NOSTRIN, VPS39, ZNF225, SHANK2, CITED2, TBPL1, NUP210L, COQ10A, SRGAP3, ZNG1C, NLRC5, FRA10AC1,
VMA22, AREG, SPATA13, LTBP1, SH3GLB1, FBXL13, GTPBP1, AKT2, ATXN7L1, ERC1, PPP2R2C, PRKG2, CFAP61, STOML1, DENND2B, SLC16A5, ETNPPL, CAMTA1, CDH6, PTPN22, HRH1, PBX1, TRAPPC2L, C17orf75, C1RL,
ZNF850, MITF, CCNJ, MAGI1, NDUFAF8, ANAPC5, SMIM30, SLC11A2, ZNF184, MTMR9, OTUD6B, WNT2, ANLN, KDM3A, FRMD6, MCM3, PEX7, CALR, TTF1, CENPQ, SPOCK2, PSD3, USP45, ADNP, LGALS8,
RPL27A, PROZ, ZBTB35, CSTF3, TTC9B, ACAD9, DERL1, PAPPA2, CLXN, ADGRG1, COPS4, ELF1, SLC25A27, RBM39, CNOT12, SALL4, PFN2, SELENOV, RBM3, CCDC122, PTPRD, NBAS, MYO5B, SLC38A6, DDB1,
PROCA1, MTO1, S100A5, YAP1, POLR1F, AKAP19, MMACHC, RESF1, NCOA7, OCLN, EVI5, SLC35A3, PTPRR, RHOBTB1, PPP5C, ERLN, ARMC3, CFAP46, PDZRN3, FAM76B, FRMD5, SIPA1L2, RIN1, NBN, GPN1,
CAMTA2, CNOT6, SYTL2, FAM234A, GPR149, GLS2, PPL, GFM2, CHMP5, TLK1, URB1, MESD, MBP, ZNF775, NFE2, ZNG1B, PCDH18, MAD1L1, EDNRA, ALDH7A1, GLP2R, EXOSC7, EHMT1, GLMN, ZFP30,
NFATC3, PIWIL4, CEP350, RFX5, ILF3, SHBG, GLYR1, BTN3A3, SLC9A1, STX16-NPEPL1, BBC3, TRABD2A, C2orf80, BANF1, NEK9, CX3CR1, IGSF9, RBMS3, SLFN5, KRTAP2-4, TMBIM6, MPC2, SHH, SMAD6, RNF207,
ATXN2L, RCAN1, TMEM170A, C1orf141, PSMC5, B3GAT1, TXNRD1, RASAL2, TNP2, MEF2C, BRINP2, TRAF4, POLR2M, INTS12, KATNA1, NFYC, TTC4, PARP6, LARP4, CDKL4, BSDC1, TMEM212, TCF12, ZNF385A, GBP2,
TRIM2, SYCP2L, RNF220, TMEM39B, ZNF521, ADGRG6, AFG1L, CHD1, SCN2A, DLD, FTH1, SIN3B, FNIP1, MED18, CPNE1, STAC3, ORC1, TNIK, TEPSIN, CYP2R1, CARHSP1, CPLX4, RBBP8, KIF1C, APOOL,
ABCF1, RANBP1, TIAL1, MRPS22, ZNF841, POU2F3, CEP97, SLC60A1, ST3GAL5, LIMS1, FAM47E, PPCDC, NFYB, SV2C, LY6G5C, RPS13, MTX3, PPP1R3D, MED26, CDK8, CATSPERE, ANGPTL1, RBM7, DPP9, RGMB,
PSMD14, CCNYL1, HNRNPU, PCCA, FCSK, ALOX15, SFI1, CPEB2, RMDN1, LLPH, CIMIP6, TMEM260, ANAPC2, TRAV8-1, AMPD3, SMARCAL1, SYN3, TTC9, SLC1A3, GRPEL2, ITIH5, STRA6, CHST3, OSBP, RGS5,
DDX18, SLC9A6, RAB33B, BAZ2B, TRAPPC2B, RPS6KA2, TTC9C, RRAS2, ZNF200, ASPSCR1, DDX39A, TRDV2, MICAL3, ABCA3, DCTN3, MANBAL, GPI, DNAJB9, FAM162A, CCT8, SPATA9, DCAF8, NHSL1, F2RL2, RHBDF2,
HPS1, CST7, ZNF552, COMMD6, FARP1, ABCC4, HOXA5, RPL7L1, CEP20, CHRNA1, CXADR, PCIF1, DSTYK, ZNG1A, GSE1, IBA57, RALY, NMNAT2, PUM2, PSMC4, CEP19, SUMO3, WDR20, TP73, NT5DC4,
COX15, TNFRSF10D, PET100, SIGMAR1, PLCE1, SEMA3A, BPTF, SRSF11, ZMAT2, ACSL3, TMEM101, ASB15, POLE2, STARD4, LRRC36, CHFR, MC1R, BNIP2, PTPRG, BLCAP, SLC35B2, MFAP3, RFXAP, PRUNE2, WWP2,
COA5, DENR, PHACTR1, STK38L, AKAP1, PDE7A, ADGRV1, ITPA, NRP1, METTL23, ERP29, SLC16A1, MIX23, THAP10, ANKRD13C, LEPR, ZFX, FRMD4B, CCL25, AP3B1, NCKAP1, SHLD2, LYZL6, DDX27, PXN,
S100A8, PAPOLA, SSBP1, GAS7, FADS1, TRIO, HPS4, ZC3H14, PDE1A, NEDD8, IL20RA, CPED1, PTMS, FMNL1, LMNB1, ZNF410, EVPLL, SPRTN, TBCB, ZMAT4, NCAM1, GALC, MPP7, EZH1, GOLGA5,
GLTPD2, ZSCAN31, CCDC107, SLC25A40, PPP1R36, RAB19, ELK4, RPS15A, MXI1, DNMT3A, MYOT, HIVEP3, MON1A, CREB1, TPM3, UMAD1, NEO1, CLK3, CFLAR, KLHL20, SATB1, PPIL1, CNEP1R1, CRYGN, STRADB,
WDR11, RAPGEF1, CBR3, RBM12B, ZNF143, SEMA3E, KAT2A, CLK1, MARCHF10, ITIH4, KRT15, PKN3, CEP170, PTCH1, PRORP, FOXA2, MMP7, SND1, ABCC3, RHOJ, THSD1, ZNF34, CNOT1, FNDC3B, GRK2,
PDE4B, MANSC1, RABIF, TMEM50B, ZNF215, CNRIP1, KDM7A, DNAJC18, WDR91, NINJ2, TAOK2, EGFR, NKAIN1, TOMM40L, MOCS3, VEZT, SLC20A2, ASTE1, ARID1A, DDX46, NRBF2, FBXO8, CYP17A1, LRCH3, FGF9,
SPTSSB, ARL4D, BCOR, PSMD9, GNAI2, CDK5RAP1, KANSL3, CYB561A3, TNS1, C5orf47, MAP3K20, MIER3, MRTFA, TRIM31, PIK3CA, ABITRAM, NCF2, AGAP3, DTX3, TMEM243, CCDC160, KLHL7, BACH1, NACA, AP3M2,
ZNF155, CANX, FAM111A, SLC7A2, PHC3, NMI, ZFAND6, ZNF624, LSG1, XPNPEP1, CLIP3, MED15, SIK3, ADAMTS1, PRPF8, EGLN2, PSMG1, PRR5L, TMEM138, EFNB1, OPHN1, LIPE, COMMD4, ZNF567, CACNG2,
ZNF165, TPCN1, WNK1, FADS2, CKAP5, PDE4D, FAM222B, ANK3, CDCA7, PTTG1IP, TBC1D16, EDC3, GOSR1, ZNF689, RAB36, CUEDC1, ETV5, NT5C3A, VPREB3, RAB3C, KCNK1, MCOLN3, AASDH, MAGEC3, U2AF1L4,
FKBP1B, RFC4, CEP135, LRRC3, CNDP2, HAUS8, MAB21L1, RCOR1, PNPLA8, INHBA, ZNF284, ARHGEF2, CLPTM1, ACVR1B, B3GAT3, CNGA1, USP10, CTH, RNF112, PCBP3, NME1, PF4V1, CNPY4, RAB3IP, AOC3,
TPRKB, MARCOL, TULP3, SNX24, BPNT1, GNG4, LMBR1L, USP41P, CPVL, CD2BP2, TRIM66, ARMC10, MRPL44, NAGA, ZNF532, ADD1, STRAP, TPK1, CSTPP1, XPO5, SMYD2, TXLNB, TNFRSF10B, LITAF, SLC9A8,
IL1RN, KDM5A, EML1, INPP1, CIRBP, PLSCR1, LIMA1, BUD13, USP28, TANGO6, DPY30, TRMT5, RAI14, KLHL14, MUC6, UBE3A, SGSM3, TMEM62, ZNF568, PRR7, RGR, CCDC87, HECTD4, DNAJC24, CCS,
GPR160, CECR2, FGL1, RNMT, CRLF2, GPX8, SCFD1, CRTC2, GPR62, PARP12, PHKA2, PLEKHG3, SDE2, FYN, BOD1, RBPJ, UST, KIAA1671, KARS1, STOX2, SMCO2, MORC3, RELB, DLC1, BAIAP2,
TRIM27, STRN3, PRKCH, CFDP1, AJUBA, TSPAN11, ZNF146, CPA5, KLHL42, BNC2, NFE2L1, LOX, TBC1D9B, C12orf57, LYPLA2, TMEM178A, ENPP3, STRIP1, MARCHF7, DENND4B, NDRG3, THBS4, BTBD9, DRD2, ARSG,
RANBP3L, EGLN3, RNF11, DOLK, KATNAL1, SBF2, CCT7, AGPAT3, PALLD, BRWD1, DQX1, MBNL1, FBXO38, GINS1, EPAS1, ZBTB41, RUBCNL, NPRL2, PAK5, ARAP1, RAI1, KCTD9, MSANTD1, ATP1A3, LIN28B,
DRC8, ZNF227, CALCOCO1, SLAIN2, ARRDC3, SHLD3, OSTC, ABCA9, COG4, HMBS, AHCYL1, AK9, TRAJ40, NOAZFP, GATAD1, MSL1, SETD9, EPHX4, WWTR1, CDH2, THUMPD3, ATAD1, NEK8, INKA2, NFKBIZ,
BRCA1, ALG10B, CDK18, TLX3, KRTAP2-3, LAMB3, WDR19, RREB1, NBEA, VSIG10, SENP6, TBCEL, PLP1, PKHD1, SERF2, DHX9, PTK2, CHMP3, TEKT3, RAMP1, TNS2, NDUFS7, NEK3, SPATA18, GLIPR1L2,
ATP6V1G2-DDX39B, EID1, ABT1, PER2, NAE1, ATF7IP2, DAZAP2, UBA1, KAZALD1, TMTC1, MYLK, ERAL1, RUFY1, PCDH7, KCNA2, GFPT2, RSPH14, FDFT1, GAD2, RBMS1, ZNF569, SHISA2, RAB2B, BTNL8, PPP1R7,
RUNDC3B, SUMF2, GNAO1, MIMS1, BRF2, GPR37, DOCK2, RIF1, CPE, CNN3, FKSG49, WIPF2, SARAF, CSNK1A1, ZNF678, PCLAF, IFNAR2, MTA2, DNAH2, MTAP, YARS1, NRG2, CLIP1, SLC35D4, CD274,
KRTAP19-6, MAPK4, DRC5, ZDHHC1, ARPC5L, FANCD2, CD68, CREM, GALNT7, HDLBP, RPL19, ELP1, MLST8, MYO15B, PROCR, ZNF417, RSBN1, FBXO27, GNRH2, GFM1, EIF5A, TMOD4, THG1L, NUF2, RNF41,
DRAM1, HYCC1, ERAP1, SMAP2, KXD1, HEXD, NUBPL, GPR101, IGDCC4, ZNF613, UBP1, DDX60L, GPR33, PTBP2, ALG5, GRB10, TUBA1B, LHFPL1, IFIT1, ZNF230, AQP7, FZD3, AP1AR, NOS1, COPS7B,
ALOXE3, MAN2C1, ANKAR, ABCD3, STX1B, GDE1, FBXL19, CORO6, MRPL37, GAFA3, MCM10, SYT4, TRAFD1, ATG16L2, SPRYD7, SLC37A3, FANCG, P4HA2, LTV1, CSMD1, UBASH3B, TSPAN12, SPHK1, EIF3F, PITPNM2,
CAB39, THRA, SLC15A4, MYL4, BBLN, CFAP43, CNTROB, KDM2A, TMEM242, DONSON, NIF3L1, ZC3H13, ZNF570, ZNG1E, EIF1AD, RAB4B, YIF1B, ARL6IP5, CALU, TRAF3IP2, INTS11, ATG5, STIL, TPGS2, GALNT11,
TCTN1, HIGD1B, TMC7, XPO6, NF1, FOXK2, PLAC8, GHRHR, PPP1R12B, MLLT3, MSANTD4, TMEM116, DERA, CCDC163, CDIP1, KRT7, ARHGAP12, TARBP1, ZNF843, CTTNBP2, SPX, ITGAE, IMPDH1, EIF4G3, SMARCD2,
HOXB7, MTRFR, CFAP251, BYSL, ATG4B, USP14, NDUFAF1, GABRG3, NTMT2, IQGAP1, ASB1, BAZ2A, BMX, ITSN1, MSH6, MRPS26, FGF1, TARS2, TBXA2R, SLU7, ZNF740, PDE9A, PHF7, GNMT, TRAK2,
TRAPPC2, SAT2, PCDH15, ITGA11, FAM114A2, KCTD6, COPS3, UNC79, ADRA1B, DNM1L, ANKRD28, CES3, MCCD1, AP1G2, KIAA0319L, PRNT, ICE2, PRLR, GPATCH2L, MYO1A, TUT1, CDC42EP1, GGT1, HADHB, CIC,
EPB41L3, ELMOD1, PLEKHF1, PRSS16, FAM180B, EXTL3, TNFRSF25, ZC3H12C, NR2F1, WDR64, SON, LSMEM1, TIMM10, TMEM231, KHSRP, RDH12, GPR108, FAM81B, TRAK1, POMT2, DZIP1, IP6K2, MLH3, RHBDD3, RBM22,
ELOVL6, RABGAP1, CCNF, IBTK, CLGN, TEC, GLB1, ARRB2, DRG2, SEPTIN9, CCDC40, PCK2, LGALS3BP, DDIAS, ITPKC, GABPA, TTPAL, LRRD1, DUT, SH3RF2, LEPROT, FPGS, ZNF829, AP2M1, SNX31,
CDK5RAP3, ALKBH3, OSBPL6, ADAM17, FBXW8, SUPT7L, DDX21, AKR1E2, SIDT2, SF3A3, BBS4, TJP1, CERT1, TSNAXIP1, TNNT2, ZSCAN9, LCN15, LRRC14, ANO8, NFKBIL1, TGFBR3, GALNT2, HLA-DPA1, MPV17, PTHLH,
RUFY3, DCUN1D1, XXYLT1, VWA8, OAZ3, PRR13, CHN2, GSTO1, SH3BP2, PDXK, DMAC2L, EZR, FICD, DNAJB12, NIPAL1, MAP3K12, PCDH20, EDEM1, ATRX, TREML1, TLK2, UCHL1, IGHMBP2, STUM, WDR62,
KDM4B, FAM237B, SSB, GLRX5, HMGA2, C11orf65, TRAF5, CHRNA9, AGFG1, CHEK2, ISY1, TMEM255A, IRAG2, SYNE1, PLXDC1, ABHD12, DGUOK, ZNF76, HLA-DQA1, XRCC5, NME2, HYKK, PNMA6E, DNAJC6, NEK1,
ABRACL, CNOT11, PKM, MAGI2, EXOC8, PCBP2, ANGEL2, RANBP17, RNASE12, MED20, GPR21, PAX9, MGST3, SPTAN1, SPIN1, FOXB1, UTP3, RNF213, FEM1C, ELMO1, ZNF605, NIPSNAP2, PSMA3, DNAH7, PSMD6,
TRIM23, ARMC8, VAV3, MMRN1, ATF7IP, GPR35, SELENOM, SPTLC3, WDR26, ZNF547, HBEGF, PDZD2, ATP2B4, NAV1, CREBBP, CBX1, CACNB4, ESR1, MECR, ALDH1A2, EVI2A, CLASP1, PLEKHJ1, COXFA4, TTC8,
FAM13A, NAA16, ADPGK, FKBP3, ANKRD12, ARHGEF37, RBPMS, TRIP10, MTMR3, SDCCAG8, TSPAN33, DLEU1, TBX18, EPN3, CDK1, TBC1D19, RGS9, ZNF345, SF3B2, USP33, TTC21B, METAP1D, KRT77, PAFAH1B1, SHPRH,
GBA1, GRAMD2B, DAAM1, NMT2, ATP6V1G2, RHOH, MMUT, ARIH2, VARS2, CATSPERG, WHR1, BLM, GGA3, SPHK2, MTARC2, FAXDC2, IPCEF1, CHD2, RSRP1, SCGB1D2, KLKB1, GALNT12, CREB3L1, MAPK3, PNP,
STAT6, CBFA2T2, CYB561D2, TRAV41, MRAP2, INCA1, AGL, SPR, EXOC4, PRKACA, FMN2, ENOSF1, FTSJ3, FBLL1, FAN1, SNTA1, ADIPOR2, DHRS2, COL7A1, MEIOC, C4orf51, GTPBP3, BRSK2, CELF1, SPATA31H1,
PAPSS2, GSTCD, KPNA6, AGPAT4, MCCC2, DST, SLC6A12, ZNF14, ERC2, FGD6, TRDMT1, SCP2, EPHA7, SLC7A7, SNRPD3, IFT46, ATOH8, ZNF790, CAPS2, COX16, CNOT8, CFAP100, HEMK2, HMCN1, ECSIT,
SGK1, ALDH1A3, PHF20, CEBPD, ZNF446, ERBB2, ZNF649, PLA2G6, APEH, CALD1, NDUFA5, CASP9, GCA, CCDC77, CCDC192, JAM2, EPCAM, FOXO1, HEBP2, UBE4B, NUP98, ETFBKMT, NMNAT3, LETMD1, ANKRD17,
TACO1, OPN3, PHLDB2, INTS5, AAR2, KCNT1, GPR85, ZSWIM2, TEAD1, ZNF596, OGT, RPGRIP1, SAE1, CRYZL1, TJAP1, UBXN7, CSF2RA, PAXBP1, MAP4K3, NCBP2AS2, CNIH3, SEMA3C, CDC42SE1, TLE3, CTNNA1,
ETFA, CFAP298-TCP10L, ZNF827, C4orf33, MGA, HLCS, TNFRSF19, BAG2, NUDT5, FGF13, PXYLP1, ZNF791, DNASE1, VPS33B, PLD2, RPS6KA1, EPS8, HSF5, TMEM183A, NBPF1, DLX5, FBXO22, ADGRF2P, ICA1L, GPX3,
CAAP1, CCNG2, ASAP1, TNFAIP8, MAP3K6, RFK, RPGRIP1L, GPRC5A, RNASET2, TSPAN31, C12orf76, RHOD, ELP3, ZNF490, CEP112, ZNF286B, SNRPB, BRSK1, LSM11, TM7SF3, RSPRY1, CEP83, SHC4, PAFAH2, ZNF221,
HS3ST3A1, PDLIM5, USP54, TSPAN4, ZNF404, GNL3, TENT4A, OLIG2, HMBOX1, CFAP119, ACAD11, PLPP5, TEX56P, SORL1, TRAPPC6B, TBXAS1, ADGRB1, DCBLD2, FLNA, H1-3, ZFAND2B, HNRNPK, ATP5F1C, FAM151B, HUWE1,
TSNARE1, ZFAND4, NRF1, PNRC1, CFAP45, RABGAP1L, SINHCAF, CASP8, DNAJC2, SVIP, TTL, RAD52, PDE6D, PLEKHF2, RPL39L, METTL25, ZBED6, IGFL2, STOML2, DNAH14, GANC, ASPM, MAPK10, SNX10, SPMIP10,
RAPGEF4, FAM186A, NKAP, ANKRD6, RWDD1, CACNA1D, TM2D1, CD53, ZNF846, CD109, WBP1L, GAD1, N4BP2L2, ISCA1, WSB2, LCORL, NDUFA12, STX16, BRF1, MRPS30, ZNF764, AOC1, EXOSC3, TMED6, SLC27A4,
CRY2, NOP56, CTDSPL, SEC23A, PGBD5, GLIPR1L1, SLC5A6, SERINC3, SLC25A30, MTUS1, ABCC10, CDC6, CLCN1, DMAP1, CTTN, SRP68, C9orf152, TOX4, TERF2IP, ZSWIM8, HIPK3, PTPRF, PSENEN, MRPL39, ITFG2,
METTL6, CFAP206, PREPL, MKRN1, CADPS, METTL9, NAPA, RNFT1, VPS51, TJP3, TDP2, TRAF3, SENP8, PTPRZ1, FRMD4A, XAB2, BTN3A1, SIRT2, BAALC, TRMT44, RB1CC1, CCL2, CDKN2C, LRBA, POFUT3,
ATP1A4, CLTC, MEGF8, KANSL1, PARN, PEPD, ZFP57, TMEM59, KCNIP2, LIN54, URI1, TPM1, ATP1B2, RASGRP3, TATDN3, PPP2R3C, BCAR3, STEAP2, ZRSR2, FNBP4, SLC4A1AP, EFCAB14, CMC2, SIRT1, KAAG1,
SPECC1, RAB44, USP15, CHML, CBX5, BAG3, HDHD5, GSTM3, TRIML2, TNFAIP2, LRRFIP2, NAGLU, GIT2, ERAP2, LATS1, LACRT, CYP2S1, RANBP10, CREBZF, ZNF419, CEP44, COX4I1, UCHL3, LZTS2, TECTA,
TAF11, PSD4, RNF217, CFAP298, SLC35F5, STAT3, ENAH, PTPN3, IKZF2, PCNX1, BRWD3, TRIM38, G2E3, ZNF428, CUL9, PEX3, MLEC, MED24, TMEM255B, F8, EIF6, GSK3A, SERTAD4, INTS7, CCDC186,
POGLUT2, TRMT11, STARD10, ZNF625-ZNF20, MTR, KLHL26, SAP30L, NUP93, ASXL1, ZNF17, M6PR, RNF150, CGGBP1, PPIL3, C19orf47, GLT8D1, CCDC159, KRT85, BCL2A1, CTNNAL1, LYST, PRR14, MBD1, LAMA4, CENPK,
CCDC62, RTF1, ETF1, SNRNP35, ARID3B, GOSR2, SNAPC5, POLR1B, TCEANC2, CDC42EP3, MS4A6A, ZNF511, TUBA8, ADCY7, ZNF704, RPL15, CHGB, GRIN1, COX17, GLB1L2, TGFB2, ATP9A, DENND5A, KREMEN1, PTGS2,
DPM1, SYCE3, TPP2, PCNX2, KRTAP9-2, USP32, DEFB1, ACSS2, SPAG8, RBM4, EBF2, IGF1R, USP49, TSPYL2, BMPER, ZNF565, RFC2, CAST, LRP1B, PCSK6, CHD4, ERICH4, PSTPIP2, CDYL, B3GALNT2,
G6PD, ZNF10, TGM2, TXNDC11, INTS14, ZP1, EXT2, PRPF39, ATP23, CEP85L, MYCL, EID2, MIB1, ANKRD40, AURKAIP1, KIAA2012, FOXN3, GNAL, TSEN2, SVOPL, PPP6R1, NOCT, KCTD19, PIGQ, ITPRIP,
ABCC5, TRIB3, SULF1, ZNF793, C11orf96, SETD5, GUCD1, TUBA1A, STPG1, GPR146, GALT, RHOC, CNOT9, ZNF674, BCAR1, WARS1, CELF2, STXBP6, MS4A8, COLGALT2, CACNA1A, PRADC1, BORCS7, DYNC1LI2, ZFP69,
NFKB1, MTCL1, FAM221A, PLEKHG5, MARCKS, DNAJC21, WNT9B, IRF2BPL, PJVK, USP53, YAE1, NUP188, NEUROG3, COQ8A, TXNRD2, KCTD5, CCDC68, RNPC3, TMLHE, TLR5, TOE1, CEACAM21, NCBP2, RTN4, MARK3,
PSMD1, BZW2, S1PR1, SCN8A, RMC1, ALAS1, ZC3H11A, CH25H, FHL1, MAPK14, GGACT, RAB7A, NCK1, CCDC149, SIX4, TCP11L1, SUV39H2, TRIP4, RNF141, ZFP36L1, PTPRJ, KRT36, PTGFRN, LUC7L3, ARHGEF15,
ACTR6, SAP30BP, AFF4, SMAD3, ATP2A3, OSBPL9, MGAT4B, STING1, LRRC9, ACTN1, SYK, RPL5, SYT5, IFNAR1, COQ8B, EWSR1, IL18, EIF4B, APOL2, CNOT7, IFT27, MECP2, ZNF781, ANKUB1, MAP4,
ACAT2, ANTKMT, LGALS4, VWA2, NUDT21, GABPB2, TIMM50, SACK1E, ZNF391, DISC1, MYO9A, AHI1, PAK1, BLMH, MAPKBP1, UFL1, IDS, SUPT16H, PLEKHM1, UIMC1, ABHD16A, MMP23B, CCBE1, LSM14A, DLG2,
GCLC, ZDHHC20, LZTS1, TIPARP, RERE, CHST11, CCNG1, PRKCG, THRAP3, TASOR, SAR1A, ZNF688, NAT1, C9orf153, TMEM87A, LRRC49, GLRX, SPTBN1, MINDY1, TCHP, RPGR, VAPA, TUFT1, BACH2, C6orf136,
PPFIBP2, CYP39A1, ADAT2, BCAS3, MME, ELN, SEMA4B, RAPGEF5, MAP2K5, POLR1D, MUSK, CC2D2A, PLD6, DKC1, GXYLT2, OXCT1, PAIP2, HCRTR2, FKBP1A, ASS1, IVNS1ABP, DUSP10, LEMD3, CPNE4, MSANTD3,
LRRC37B, PANK2, GLDC, PNLIPRP1, IMP4, CLDN16, KLHL36, NUP133, ZDHHC8, NECAP2, ERH, CRLS1, SLC24A1, EXOSC9, RBBP5, MRPL3, ATP10D, ZNF540, TAF1, ZZZ3, RASSF10, DPH2, NEGR1, UPF2, RNF40,
MYO1B, RGS20, ATP5F1A, MAP3K21, ADGRB3, TNNT3, AADACL3, ZNF234, NAP1L4, IDO1, SEPTIN4, NCKIPSD, EIF2AK3, ETS1, CEACAM5, MRPL58, METTL15, DNAJA2, AGTPBP1, EMX2, SH3BP4, RTCB, C18orf32, SFPQ, CYTH1,
ZNF3, DNAJB8, IMPG1, GPD2, ZBTB40, NCAPD3, IQGAP3, ZNF280D, TTLL7, RAP2C, RAB30, COL25A1, HECTD1, IST1, MADD, CASTOR3P, NR3C2, ALOX12B, ZNF609, SLC39A3, NDEL1, RBFOX3, LRRC7, ZBTB8B, GPR39,
CRTC3, MCF2L2, PPP1R18, TMEM268, PDXDC1, TRMT2A, TCEAL4, SRPK2, DBNL, GLCE, SYNE2, TSPAN2, ZNF773, USP37, MYPN, EML5, ODAD2, FGFBP3, MTF2, KIAA0232, MDP1, MIS18A, ZNF628, AAGAB, GSS,
DSCC1, SPEF2, TMEM131L, PELI1, GABBR2, ANXA11, RPL37A, RSKR, ARHGAP21, RAB11A, TBC1D1, ZNF585B, NSA2

Transcription factor: ZNF317 (zinc finger protein 317)
